mitochondrial DNA metabolic process (GO:0032042)
Caenorhabditis elegans, WormEnrichr library GO Biological Process GeneRIF

Set type: genes linked to the term through PubMed papers that mention both

Genes (14):
lgg-2 pha-4 pdr-1 mma-1 gsr-1 ptr-24 bli-3 daf-16 cps-6 skn-1 gei-8 nhr-25 grl-21 atfs-1
